Phosphatases
Homo sapiens, HGNC gene groups

Identifier: HGNC group 1076
Child terms with annotated genes: Protein phosphatases (137); 5'-nucleotidases (NT5) (7); Lipid phosphatases (45); Acid phosphatases (ACP) (8); Alkaline phosphatases (ALP) (4); Sugar phosphatases (15); HAD Asp-based phosphatases (28)

Protein phosphatases (137):
- ACP1 (acid phosphatase 1)
- CDC14A (cell division cycle 14A)
- CDC14B (cell division cycle 14B)
- CDC25A (cell division cycle 25A)
- CDC25B (cell division cycle 25B)
- CDC25C (cell division cycle 25C)
- CDKN3 (cyclin dependent kinase inhibitor 3)
- CTDNEP1 (CTD nuclear envelope phosphatase 1)
- CTDP1 (CTD phosphatase 1)
- CTDSP1 (CTD small phosphatase 1)
- CTDSP2 (CTD small phosphatase 2)
- CTDSPL (CTD small phosphatase like)
- CTDSPL2 (CTD small phosphatase like 2)
- DUSP1 (dual specificity phosphatase 1)
- DUSP10 (dual specificity phosphatase 10)
- DUSP11 (dual specificity phosphatase 11)
- DUSP12 (dual specificity phosphatase 12)
- DUSP13A (dual specificity phosphatase 13A)
- DUSP13B (dual specificity phosphatase 13B)
- DUSP14 (dual specificity phosphatase 14)
- DUSP15 (dual specificity phosphatase 15)
- DUSP16 (dual specificity phosphatase 16)
- DUSP18 (dual specificity phosphatase 18)
- DUSP19 (dual specificity phosphatase 19)
- DUSP2 (dual specificity phosphatase 2)
- DUSP21 (dual specificity phosphatase 21)
- DUSP22 (dual specificity phosphatase 22)
- DUSP23 (dual specificity phosphatase 23)
- DUSP26 (dual specificity phosphatase 26)
- DUSP28 (dual specificity phosphatase 28)
- DUSP29 (dual specificity phosphatase 29)
- DUSP3 (dual specificity phosphatase 3)
- DUSP4 (dual specificity phosphatase 4)
- DUSP5 (dual specificity phosphatase 5)
- DUSP6 (dual specificity phosphatase 6)
- DUSP7 (dual specificity phosphatase 7)
- DUSP8 (dual specificity phosphatase 8)
- DUSP9 (dual specificity phosphatase 9)
- EPM2A (EPM2A glucan phosphatase, laforin)
- EYA1 (EYA transcriptional coactivator and phosphatase 1)
- EYA2 (EYA transcriptional coactivator and phosphatase 2)
- EYA3 (EYA transcriptional coactivator and phosphatase 3)
- EYA4 (EYA transcriptional coactivator and phosphatase 4)
- ILKAP (ILK associated serine/threonine phosphatase)
- MDP1 (magnesium dependent phosphatase 1)
- PDP1 (pyruvate dehydrogenase phosphatase catalytic subunit 1)
- PDP2 (pyruvate dehydrogenase phosphatase catalytic subunit 2)
- PDXP (pyridoxal phosphatase)
- PGAM5 (PGAM family member 5, mitochondrial serine/threonine protein phosphatase)
- PHLPP1 (PH domain and leucine rich repeat protein phosphatase 1)
- PHLPP2 (PH domain and leucine rich repeat protein phosphatase 2)
- PHPT1 (phosphohistidine phosphatase 1)
- PPEF1 (protein phosphatase with EF-hand domain 1)
- PPEF2 (protein phosphatase with EF-hand domain 2)
- PPM1A (protein phosphatase, Mg2+/Mn2+ dependent 1A)
- PPM1B (protein phosphatase, Mg2+/Mn2+ dependent 1B)
- PPM1D (protein phosphatase, Mg2+/Mn2+ dependent 1D)
- PPM1E (protein phosphatase, Mg2+/Mn2+ dependent 1E)
- PPM1F (protein phosphatase, Mg2+/Mn2+ dependent 1F)
- PPM1G (protein phosphatase, Mg2+/Mn2+ dependent 1G)
- PPM1H (protein phosphatase, Mg2+/Mn2+ dependent 1H)
- PPM1J (protein phosphatase, Mg2+/Mn2+ dependent 1J)
- PPM1K (protein phosphatase, Mg2+/Mn2+ dependent 1K)
- PPM1L (protein phosphatase, Mg2+/Mn2+ dependent 1L)
- PPM1M (protein phosphatase, Mg2+/Mn2+ dependent 1M)
- PPM1N (protein phosphatase, Mg2+/Mn2+ dependent 1N (putative))
- PPP1CA (protein phosphatase 1 catalytic subunit alpha)
- PPP1CB (protein phosphatase 1 catalytic subunit beta)
- PPP1CC (protein phosphatase 1 catalytic subunit gamma)
- PPP2CA (protein phosphatase 2 catalytic subunit alpha)
- PPP2CB (protein phosphatase 2 catalytic subunit beta)
- PPP3CA (protein phosphatase 3 catalytic subunit alpha)
- PPP3CB (protein phosphatase 3 catalytic subunit beta)
- PPP3CC (protein phosphatase 3 catalytic subunit gamma)
- PPP4C (protein phosphatase 4 catalytic subunit)
- PPP5C (protein phosphatase 5 catalytic subunit)
- PPP6C (protein phosphatase 6 catalytic subunit)
- PPTC7 (protein phosphatase targeting COQ7)
- PTEN (phosphatase and tensin homolog)
- PTP4A1 (protein tyrosine phosphatase 4A1)
- PTP4A2 (protein tyrosine phosphatase 4A2)
- PTP4A3 (protein tyrosine phosphatase 4A3)
- PTPDC1 (protein tyrosine phosphatase domain containing 1)
- PTPMT1 (protein tyrosine phosphatase mitochondrial 1)
- PTPN1 (protein tyrosine phosphatase non-receptor type 1)
- PTPN11 (protein tyrosine phosphatase non-receptor type 11)
- PTPN12 (protein tyrosine phosphatase non-receptor type 12)
- PTPN13 (protein tyrosine phosphatase non-receptor type 13)
- PTPN14 (protein tyrosine phosphatase non-receptor type 14)
- PTPN18 (protein tyrosine phosphatase non-receptor type 18)
- PTPN2 (protein tyrosine phosphatase non-receptor type 2)
- PTPN20 (protein tyrosine phosphatase non-receptor type 20)
- PTPN20CP (protein tyrosine phosphatase non-receptor type 20C, pseudogene)
- PTPN21 (protein tyrosine phosphatase non-receptor type 21)
- PTPN22 (protein tyrosine phosphatase non-receptor type 22)
- PTPN23 (protein tyrosine phosphatase non-receptor type 23)
- PTPN3 (protein tyrosine phosphatase non-receptor type 3)
- PTPN4 (protein tyrosine phosphatase non-receptor type 4)
- PTPN5 (protein tyrosine phosphatase non-receptor type 5)
- PTPN6 (protein tyrosine phosphatase non-receptor type 6)
- PTPN7 (protein tyrosine phosphatase non-receptor type 7)
- PTPN9 (protein tyrosine phosphatase non-receptor type 9)
- PTPRA (protein tyrosine phosphatase receptor type A)
- PTPRB (protein tyrosine phosphatase receptor type B)
- PTPRC (protein tyrosine phosphatase receptor type C)
- PTPRD (protein tyrosine phosphatase receptor type D)
- PTPRE (protein tyrosine phosphatase receptor type E)
- PTPRF (protein tyrosine phosphatase receptor type F)
- PTPRG (protein tyrosine phosphatase receptor type G)
- PTPRH (protein tyrosine phosphatase receptor type H)
- PTPRJ (protein tyrosine phosphatase receptor type J)
- PTPRK (protein tyrosine phosphatase receptor type K)
- PTPRM (protein tyrosine phosphatase receptor type M)
- PTPRN (protein tyrosine phosphatase receptor type N)
- PTPRN2 (protein tyrosine phosphatase receptor type N2)
- PTPRO (protein tyrosine phosphatase receptor type O)
- PTPRQ (protein tyrosine phosphatase receptor type Q)
- PTPRR (protein tyrosine phosphatase receptor type R)
- PTPRS (protein tyrosine phosphatase receptor type S)
- PTPRT (protein tyrosine phosphatase receptor type T)
- PTPRU (protein tyrosine phosphatase receptor type U)
- PTPRVP (protein tyrosine phosphatase receptor type V, pseudogene)
- PTPRZ1 (protein tyrosine phosphatase receptor type Z1)
- RNGTT (RNA guanylyltransferase and 5'-phosphatase)
- SSH1 (slingshot protein phosphatase 1)
- SSH2 (slingshot protein phosphatase 2)
- SSH3 (slingshot protein phosphatase 3)
- SSU72 (SSU72 homolog, RNA polymerase II CTD phosphatase)
- STYX (serine/threonine/tyrosine interacting protein)
- STYXL1 (serine/threonine/tyrosine interacting like 1)
- TIMM50 (translocase of inner mitochondrial membrane 50)
- TNS1 (tensin 1)
- TNS2 (tensin 2)
- TPTE (transmembrane phosphatase with tensin homology)
- TPTE2 (transmembrane phosphoinositide 3-phosphatase and tensin homolog 2)
- UBASH3B (ubiquitin associated and SH3 domain containing B)
- UBLCP1 (ubiquitin like domain containing CTD phosphatase 1)

5'-nucleotidases (NT5) (7):
- NT5C (5', 3'-nucleotidase, cytosolic)
- NT5C1A (5'-nucleotidase, cytosolic IA)
- NT5C1B (5'-nucleotidase, cytosolic IB)
- NT5C2 (5'-nucleotidase, cytosolic II)
- NT5C3A (5'-nucleotidase, cytosolic IIIA)
- NT5E (5'-nucleotidase ecto)
- NT5M (5',3'-nucleotidase, mitochondrial)

Lipid phosphatases (45):
BPNT1, DOLPP1, FIG4, IMPA1, IMPA2, INPP1, INPP4B, INPP5A, INPP5B, INPP5D, INPP5E, INPP5F, INPP5J, INPP5K, INPPL1, LPIN1, LPIN2, LPIN3, MINPP1, MTM1, MTMR1, MTMR14, MTMR2, MTMR3, MTMR4,
MTMR6, MTMR7, MTMR8, OCRL, PIP4P1, PIP4P2, PLPP1, PLPP2, PLPP3, PLPP4, PLPP5, PLPP6, PLPP7, PTEN, PTPMT1, SACM1L, SGPP1, SGPP2, SYNJ1, SYNJ2

Acid phosphatases (ACP) (8):
- ACP3 (acid phosphatase 3)
- ACP6 (acid phosphatase 6, lysophosphatidic)
- ACP2 (acid phosphatase 2, lysosomal)
- ACP1 (acid phosphatase 1)
- ACP5 (acid phosphatase 5, tartrate resistant)
- ACP4 (acid phosphatase 4)
- ACP7 (acid phosphatase 7, tartrate resistant (putative))
- PXYLP1 (2-phosphoxylose phosphatase 1)

Alkaline phosphatases (ALP) (4):
ALPG ALPI ALPL ALPP

Sugar phosphatases (15):
- ADPRM (ADP-ribose/CDP-alcohol diphosphatase, manganese dependent)
- BPGM (bisphosphoglycerate mutase)
- FBP1 (fructose-bisphosphatase 1)
- FBP2 (fructose-bisphosphatase 2)
- G6PC1 (glucose-6-phosphatase catalytic subunit 1)
- G6PC2 (glucose-6-phosphatase catalytic subunit 2)
- G6PC3 (glucose-6-phosphatase catalytic subunit 3)
- PFKFB1 (6-phosphofructo-2-kinase/fructose-2,6-biphosphatase 1)
- PFKFB2 (6-phosphofructo-2-kinase/fructose-2,6-biphosphatase 2)
- PFKFB3 (6-phosphofructo-2-kinase/fructose-2,6-biphosphatase 3)
- PFKFB4 (6-phosphofructo-2-kinase/fructose-2,6-biphosphatase 4)
- PGAM1 (phosphoglycerate mutase 1)
- PGAM2 (phosphoglycerate mutase 2)
- PGAM4 (phosphoglycerate mutase family member 4)
- TIGAR (TP53 induced glycolysis regulatory phosphatase)

HAD Asp-based phosphatases (28):
- CTDNEP1 (CTD nuclear envelope phosphatase 1)
- CTDP1 (CTD phosphatase 1)
- CTDSP1 (CTD small phosphatase 1)
- CTDSP2 (CTD small phosphatase 2)
- CTDSPL (CTD small phosphatase like)
- CTDSPL2 (CTD small phosphatase like 2)
- ENOPH1 (enolase-phosphatase 1)
- EPHX2 (epoxide hydrolase 2)
- EYA1 (EYA transcriptional coactivator and phosphatase 1)
- EYA2 (EYA transcriptional coactivator and phosphatase 2)
- EYA3 (EYA transcriptional coactivator and phosphatase 3)
- EYA4 (EYA transcriptional coactivator and phosphatase 4)
- LHPP (phospholysine phosphohistidine inorganic pyrophosphate phosphatase)
- LPIN1 (lipin 1)
- LPIN2 (lipin 2)
- LPIN3 (lipin 3)
- MDP1 (magnesium dependent phosphatase 1)
- NANP (N-acetylneuraminic acid phosphatase)
- PDXP (pyridoxal phosphatase)
- PHOSPHO1 (phosphoethanolamine/phosphocholine phosphatase 1)
- PHOSPHO2 (phosphatase, orphan 2)
- PMM1 (phosphomannomutase 1)
- PMM2 (phosphomannomutase 2)
- PNKP (polynucleotide kinase 3'-phosphatase)
- PSPH (phosphoserine phosphatase)
- PUDP (pseudouridine 5'-phosphatase)
- TIMM50 (translocase of inner mitochondrial membrane 50)
- UBLCP1 (ubiquitin like domain containing CTD phosphatase 1)
